# MET activates PI3K/AKT signaling

Organism: Homo sapiens
Source: miEAA, miRPathDB Reactome mature

microRNAs (5):
- hsa-miR-139-5p
- hsa-miR-199a-3p
- hsa-miR-200a-3p
- hsa-miR-409-3p
- hsa-miR-433-3p
